GO term: epithelial cell morphogenesis
Species: Sus scrofa
Database: Gene Ontology annotations
Description: The change in form that occurs when an epithelial cell progresses from its initial formation to its mature state.
Identifier: GO:0003382
Parent terms: is a cell morphogenesis; part of epithelial cell development
Child terms with annotated genes: endothelial cell morphogenesis (4); apical constriction (2)
Aspect: biological process
Evidence codes: IBA biological aspect of ancestor; IEA electronic annotation

Genes annotated directly (6):
- ADAM7 (ADAM metallopeptidase domain 7): involved in, IEA
- POF1B (POF1B actin binding protein): involved in, IBA; IEA
- RAB25 (RAB25, member RAS oncogene family): involved in, IEA
- SIPA1L3 (signal induced proliferation associated 1 like 3): involved in, IBA; IEA
- SPINT2 (serine peptidase inhibitor, Kunitz type 2): involved in, IBA
- VSIG1 (V-set and immunoglobulin domain containing 1): involved in, IEA

Further genes annotated to more specific terms (6):
AMOTL2 CCDC88C CDH5 COL18A1 LUZP1 MET
